# ERN1

Organism: Homo sapiens
Source: miEAA, NPInter mature

microRNAs (4):
hsa-miR-149-3p, hsa-miR-3064-3p, hsa-miR-6504-3p, hsa-miR-129-5p
